microRNA set: memory T cell extravasation (GO:0035683)
Species: Homo sapiens
Database: miEAA, GO Annotations indirect mature

microRNAs (40):
- hsa-miR-1-3p
- hsa-miR-124-3p
- hsa-miR-125a-3p
- hsa-miR-145-5p
- hsa-miR-212-5p
- hsa-miR-224-3p
- hsa-miR-25-3p
- hsa-miR-3189-3p
- hsa-miR-32-5p
- hsa-miR-335-5p
- hsa-miR-342-3p
- hsa-miR-3613-5p
- hsa-miR-363-3p
- hsa-miR-367-3p
- hsa-miR-377-3p
- hsa-miR-378a-5p
- hsa-miR-3934-5p
- hsa-miR-4325
- hsa-miR-4432
- hsa-miR-4469
- hsa-miR-451b
- hsa-miR-455-3p
- hsa-miR-4667-3p
- hsa-miR-4696
- hsa-miR-4764-3p
- hsa-miR-522-3p
- hsa-miR-640
- hsa-miR-6499-3p
- hsa-miR-6512-5p
- hsa-miR-6516-5p
- hsa-miR-6790-3p
- hsa-miR-6807-5p
- hsa-miR-6821-3p
- hsa-miR-6865-3p
- hsa-miR-6878-3p
- hsa-miR-764
- hsa-miR-7703
- hsa-miR-8485
- hsa-miR-92a-3p
- hsa-miR-92b-3p
